ENST00113
Homo sapiens, LncTarD

Positively regulated targets (3):
- MTOR (mechanistic target of rapamycin kinase): Atherosclerosis, cell proliferation(+);cell survival(+);cell migration(+); PMID 29668625
- PI3K: Atherosclerosis, cell proliferation(+);cell survival(+);cell migration(+); PMID 29668625
- AKT1 (AKT serine/threonine kinase 1): Atherosclerosis, cell proliferation(+);cell survival(+);cell migration(+); PMID 29668625
